Organism: Homo sapiens
Source: Enrichr library Metabolomics Workbench Metabolites 2022
Set type: enzymes and proteins linked to a metabolite
Resource: https://www.metabolomicsworkbench.org/

Genes (24):
DPM1 DPM2 DPM3 ENTPD5 ENTPD8 GUK1 NME1 NME1-NME2 NME2 NME4 NME6 PCK1 PCK2 PKLR PKM RRM1 RRM2 RRM2B SUCLA2 SUCLG1 SUCLG2 UCK1 UCK2 UCKL1

Set: GDP
